Organism: Homo sapiens
Source: miEAA, NPInter mature

microRNAs (13):
hsa-miR-506-3p, hsa-miR-422a, hsa-miR-340-5p, hsa-miR-217-5p, hsa-miR-92b-3p, hsa-miR-367-3p, hsa-miR-92a-1-5p, hsa-miR-25-3p, hsa-miR-490-3p, hsa-miR-363-5p, hsa-miR-93-3p, hsa-miR-452-3p, hsa-miR-1180-3p

microRNA set: ATIC
